Organism: Rattus norvegicus
Source: Rat Genome Database, Mammalian Phenotype annotations

Genes whose perturbation gives this phenotype (1):
- Cftr (CF transmembrane conductance regulator): PMID:24608905

Phenotype: abnormal small intestinal villus morphology
any structural anomaly of the tiny hair-like projections that protrude from the inside of the small intestine that contain blood vessels that capture digested nutrients that are absorbed through the intestinal wall; the villi increase the absorptive surface area of the small intestine by approximately 30-fold
Identifier: MP:0008108
Synonyms: abnormal small intestinal villi
Parent terms: is a abnormal small intestine morphology
